microRNA set: ERGIC2
Species: Homo sapiens
Database: miEAA, NPInter precursor

microRNAs (3):
- hsa-mir-411
- hsa-mir-194-2
- hsa-mir-98
